# endoplasmic reticulum-plasma membrane contact site

Organism: Saccharomyces cerevisiae S288C
Source: Gene Ontology annotations
Aspect: cellular component
Evidence codes: IBA biological aspect of ancestor; IDA direct assay; IEA electronic annotation; ISA sequence alignment

A contact site between the endoplasmic reticulum membrane and the plasma membrane, structured by bridging complexes.

Genes annotated directly (8):
- CSF1 (Csf1p): is active in, IDA PMID:35015055 | located in, IDA PMID:35015055
- FMP27 (Fmp27p): located in, IDA PMID:34415038; IDA PMID:35015055; IDA PMID:41746219
- HOB2 (Hob2p): is active in, IDA PMID:35015055
- IST2 (Ist2p): is active in, IDA PMID:40550329; IDA PMID:41474610
- OSH6 (oxysterol-binding protein OSH6): is active in, IDA PMID:23934110 | located in, IEA
- OSH7 (oxysterol-binding protein related protein OSH7): is active in, IDA PMID:23934110; ISA PMID:11238399 | located in, IEA
- SCS2 (phosphatidylinositol-binding protein SCS2): located in, IDA PMID:40550329
- STT4 (1-phosphatidylinositol 4-kinase STT4): located in, IDA PMID:40550329

Genes annotated directly: is active in, IBA (4):
- LAM4 (Lam4p)
- LAM6 (Lam6p)
- YSP2 (Ysp2p)
- LAM5 (Lam5p)

Identifier: GO:0140268
Synonyms: endoplasmic reticulum-plasma membrane contact junction; EPCS; ER-plasma membrane contact site; ER-PM contact site
Parent terms: is a organelle membrane contact site
